Organism: Homo sapiens
Source: Enrichr library DisGeNET
Set type: genes associated with a disease
Resource: https://www.disgenet.org

Genes (97):
H4C4, CDK2, RMDN2, CD24, FSD1, JAG1, RMDN3, PIK3CA, TWIST1, SMAD3, SLC22A3, NFKB1, H4C6, H4C1, EPCAM, SMN2, DCLK1, CDKN1A, PIWIL2, LDOC1, H4C8, MIR200B, MAPK1, GATD3B, ADAM17,
ADM, PIK3CB, AKT1, MIR150, PIK3CD, CDH5, H4C12, TGFB1, ZEB1, NR3C2, H4C14, FOXM1, BCL2, SOX2, CFH, STAT3, CD44, SYBU, DNMT1, GATD3, H4C11, DNAJB1P1, ALCAM, KAT7, BECN1,
HDAC2, SMAD2, LGALS1, DNAJB8, H4C9, HSF1, DYNC2H1, PROM1, HES1, SOX9, KLF4, H4C5, NOTCH1, VIM, MIR200C, H4C13, SPARC, FSD1L, BMP2, H4C15, ATG7, PTEN, EGFR, SOX15, ALDH1A1,
MIR21, LGR5, H4C2, H4C3, MIR31HG, GLI1, ACKR3, SMN1, MIR145, POU5F1, SLC12A9, GSK3B, H4C16, TLR3, DNAJB1, MIR146A, RMDN1, PIK3CG, MAPK3, CBX5, GSTM1, DNMT3A

Gene set: Central Serous Chorioretinopathy
